vestibular nucleus development
Homo sapiens, Gene Ontology annotations

The process whose specific outcome is the progression of the vestibular nucleus over time, from its formation to the mature structure.

Identifier: GO:0021750
Parent terms: is a neural nucleus development; part of pons development; part of medulla oblongata development
Aspect: biological process
Evidence codes: IEA electronic annotation

Genes annotated directly (1):
- KCNE1 (potassium voltage-gated channel subfamily E regulatory subunit 1): involved in, IEA
